ETV5 (ETS variant transcription factor 5)
Homo sapiens, ChEA3 tissue library, endocrine glands

Content: genes co-expressed with the factor in samples of this tissue

Co-expressed genes (300):
IKBKE, NDUFAF7, NRP2, HMGA2, ZNF75D, TGFA, POGLUT1, CTBS, AGR2, HMG20A, EBI3, AMIGO2, GALNT7, TPGS2, GALE, EPS8, PACRGL, HMGB1P3, PSD3, LPAR5, CD44, RPL35P6, EFTUD2, ELMO2, ORMDL1,
RPL12P42, NECAP2, UBFD1, ETV1, ABCA11P, AC118758.1, CCND1, RXRG, PWP2, PPAT, GLE1, FCGR3A, FOLR2, DAB2, CTD-2370N5.3, AATF, CLNS1A, LYSMD2, RP5-1009N12.1, GEMIN7, GPR34, RP11-40B20.1, FANCL, TCAIM, EDEM2,
MTSS1, C22orf42, ADGRE4P, XXYLT1, SLIT1, TMIGD3, GDF11, SLC39A10, HESX1, COX7CP1, MMD, PUM3, C1QL3, NTAN1P2, RP11-175P19.2, RP11-82O19.2, GTF2E2, IGSF21, HK3, PLD3, HSPE1P27, SHROOM4, MMS19, FGL1, TENM1,
STK32A, HSF2BP, SH3GL1P3, SPRED1, PHF23, RP11-439E19.6, RP11-139K1.2, CCSAP, CYSLTR2, IMPDH2, RP11-466C23.5, RP11-814E24.3, ZNF404, RP11-501C14.7, BANF1P4, KLHDC8A, KDELR3, RP4-756H11.5, OASL, RP1-121G13.3, TGFBR1, UNC5B, DCLRE1CP1, ASPNAT, PRDM1,
GPBAR1, SLC30A1, CNRIP1, DOK2, WDR45BP1, GLT1D1, MTND6P7, SYF2P2, SIGMAR1, RBMXL2, G0S2, BCAT1, HPRT1, SHMT2, BRINP1, HIP1, PARL, RNASE1, RP13-104F24.3, RTL4, CLDN1, CARD6, SIGLEC14, GLULP3, ETV4,
CD200R1, AC069154.4, MARCHF1, LAMB3, ADGRE5, PTPRE, GNGT2, CHAC2, NRROS, AC015688.3, HAVCR2, PROZ, FMNL2, LGR4, HPGDS, CYP2C8, RUBCNL, RP11-157J24.1, GABRA6, ALKBH3, RHOXF1, CYP2A6, NFE2L3, ENTPD1, DOCK4,
LGALS9B, TMCC3, RPL7P16, CD200R1L, ST6GALNAC4P1, RAC1P7, MRPL45, RPL31P12, SPIC, ZNF479, EFHD2, GLRA2, UBE2V2P2, STIMATE, RP11-467H10.1, SIGLEC29P, XPR1, RFTN1P1, WDR75, PP2D1, APH1B, CYRIB, CCDC14, RAB31, RP11-458I7.1,
AUTS2, ZRSR2P1, PRTFDC1, HS6ST2, CHST10, PGAP2, PRR15, AP000705.8, CCM2L, PLXNA4, PSMC4, RPL7L1P9, LRRK2, AC005017.2, MIA-RAB4B, DNASE1L1, RANP8, WBP1LP7, PRELID3BP3, FRMD3, MTND1P11, CTSC, ERFE, RPSAP60, KRTAP4-11,
SYTL5, MTERF3, STRA6, AC006028.11, CCND2, RPSAP2, RP11-1195F20.7, TKTL1, OXSM, CXCR2P1, DEF6, TNIK, KRT8P48, RP11-136I14.3, OXT, RP11-302B13.1, EPC2, RP11-545M17.3, CA12, SIGLEC9, NCK1, C6orf62, RPL7P41, GTF2H2C_2, SMIM10L2A,
TRPC5, PIP4K2B, CEACAM4, FES, PSMD14, MSTO1, TMX2, ZNF860, RP4-595K12.2, HLTF, BACE1, SLC6A6, LRP4, TAS2R31, CDH10, RECQL, PRSS46P, MRC2, WASF4P, FYTTD1, GPR84, PHEX, POU3F2, PIWIL1, PIP5K1P2,
RPL21P44, CTA-246H3.11, FAM20C, NPL, CYBA, EXOSC5, TBX19, TASL, SDC1, NSL1, UBQLN2, BECN1, SLC35F3, NEK6, ATIC, CALHM2, SIGLEC12, ST3GAL5, ITGA3, ADAMTS9, TMEM108, KLKP1, USP13, OR10AE1P, PPATP1,
HNRNPA1P31, SEPTIN7P5, DPYSL3, DNM1P28, PTCHD4, DDX59, RP3-497J21.1, THUMPD1, CTD-2311A18.1, PDCD7, GDI2, MRM1, SSR2, SLC16A6, TM7SF3, EXTL1, TMEM92, UNC5C, SLF2, SEC24C, YWHAB, RP11-416L21.2, TSPAN4, HMGB3P23, SLC35B3
